Organism: Homo sapiens
Source: ChEA3 tissue library, breast
Content: genes co-expressed with the factor in samples of this tissue

Co-expressed genes (300):
RP11-15H20.8, ZNF678, ANAPC1, BRCA2, ZNF254, SYDE2, ZNF732, BRIP1, NRAS, MED13, GRHL2, RP11-192M23.1, ZNF433, RPS6KB1, RMND5A, ZNF93, TTF2, TUBD1, ALG10, PTBP3, FANCD2, RAD54B, ZNF572, RP11-475E11.2, ZKSCAN5,
ZNF681, HEATR6, ZBTB39, TRIM37, ZDHHC20, CSDE1, INTS2, CAND1, APPBP2, NSD1, RP11-214J9.1, KDM5B, HENMT1, HIPK1, ZNF782, H2BC10, GABRB2, SF3B3, AP1G1, ZNF252P, ARID2, H3C8, STRBP, TOPBP1, ZNF148,
ATMIN, PPP6R3, ZBTB2, GJA6P, H1-5, USP32, POLQ, ZFP1, RP11-256K7.1, RP11-810O3.2, RP11-32B5.5, GRAMD4P5, ZBTB6, RP1-37E16.12, CEP350, RP4-635A23.4, AC013470.6, CST9LP1, RP11-550A9.1, H3C7, AHCYP3, RBM22P13, ZNF138, RP11-346E8.1, NUCKS1,
RPL21P116, RP11-136I14.3, RP11-241K18.2, RP11-319C21.1, H2BC6, HAPSTR1, NDUFB8P2, HMBOX1, UBE2Q2P16, SIX4, SIKE1, RP6-43L17.1, CBX5, CDY1, AC110299.5, HMGB1P20, DDX6, CTD-2017C7.3, SNRPCP1, RPL12P34, MGA, H2AC21, ZNF33CP, ZNF623, STYX,
TSACC, H2BC7, PSMD6, IDE, ZNF525, CEP15, H2AC20, IGHV1-14, ZBTB24, PARD6B, RP1-153P14.3, NCOA3, ZNF510, H4C5, BAGE2, ANKRD18EP, NBN, AC092651.1, ATXN7, H1-3, ALMS1, H2AC14, ZBED6, CCDC117, H4C4,
ZNF724, CPNE3, LRRC58, SKA2, STX17, UBQLN4P2, GPHRB, GIMD1, DCLRE1B, RP11-328C8.2, BAG5, ZFP62, CLTC, RFWD3, ZNF12, ARPP19, PRELID3B, ZNF845, TLK2, DPY19L4, USP37, SHCBP1L, CHD8, TEX11, ERCC6L2,
RBAK, H3C11, AC125232.1, AC007238.1, XPO4, GAPDHP75, GDAP1L1, ZNF680P1, INTS8, GNL3, H3C6, RP11-90O23.1, RAD51C, OR4E1, ZMYM2, KRTAP24-1, RP11-144G6.13, ZNF627, RP11-713H12.1, ZNF728, UBE2Q2P1, ZNF217, SNX4, LIN54, TOP2B,
MAP3K2, H2BC13, H4C6, SENP1, AL031664.1, SP3, SBNO1, CAV2, WASHC2FP, BCAS2, H2AC8, SPOPL, AC098828.3, ODAD4, RSU1P2, ATAD2B, RPL7AP11, B3GALNT1, CHD6, MRPL49P1, RP11-15E18.5, TADA1, PHLPP2, COX7A2P2, PAPOLA,
PROX2, MTPAP, ZMYM5, FANCI, NMD3, RPE, HECTD1, SMG8, INPP4B, EAPP, ZNF443, EEPD1, TBK1, SCAF8, SLC25A24, H2BC18, SOCS4, RBM12B, ACKR3, FANCM, RPL7AP58, POC1B, ZNF652P1, OTUD6B, DHX40,
GAPVD1, ZFP90, RNGTT, DPRXP1, RNF139, EXOC6, H2AC16, CTD-2290C23.1, TFAMP2, COIL, SERPINE3, RMND1, TYW2, BRI3BP, AGO2, NCBP1, MREG, FUBP1, SLC2A3P4, EPB41L5, FAM106DP, PPM1H, RPL34P34, WDR20, HELZ,
REC8, PPM1D, RP5-1049G16.4, MRPS31P5, STAG1, DCPH1, DNA2, ZNF680, UBE4A, GNA13, KLHL11, SPICE1, RP11-144L1.8, RP1-34B20.21, CYP4F25P, TMED8, RP11-166B14.1, BATF, ZNF260, GFRA1, ZNF28, DCAF13, C3orf38, DHX9, ZNF624,
ZNF778, PLEKHM3, ZNF273, BIRC6, PHTF1, RP11-771F20.1, TRIQK, MYO5C, VPS45, HMGN1, RFC3, RPL21P13, LEMD3, CCNT1, ZNF253, ELK4, DICER1, TRPM7, HLTF, MTMR4, CENPN, USP10, GTF2E1, RPL7AP4, PRMT6

Transcription factor: ZNF730 (zinc finger protein 730)
